Organism: Rattus norvegicus
Source: Alliance of Genome Resources disease annotations
Evidence codes: IEA electronic annotation

Associated genes (1):
- Mpdu1 (mannose-P-dolichol utilization defect 1): implicated via orthology, IEA based on MPDU1 (Hsa)

Disease: congenital disorder of glycosylation If
A congenital disorder of glycosylation I that is characterized by psychomotor delay, seizures, failure to thrive, and cutaneous and ocular anomalies and has material basis in homozygous or compound heterozygous mutation in the MPDU1 gene on chromosome 17p13.
Identifier: DOID:0080558
Synonyms: CDG1F; CDG If; CDGIf; congenital disorder of glycosylation 1f; congenital disorder of glycosylation type 1F; congenital disorder of glycosylation, type IF
Parent terms: is a congenital disorder of glycosylation type I; is a autosomal recessive disease
